GO term: nuclear inner membrane
Species: Schizosaccharomyces pombe
Database: Gene Ontology annotations
Description: The inner, i.e. lumen-facing, lipid bilayer of the nuclear envelope.
Identifier: GO:0005637
Synonyms: inner nuclear membrane; nucleus inner membrane
Parent terms: is a organelle inner membrane; is a nuclear membrane
Child terms with annotated genes: nuclear membrane complex Bqt3-Bqt4 (2)
Aspect: cellular component
Evidence codes: EXP inferred from experiment; IBA biological aspect of ancestor; IDA direct assay; IEA electronic annotation

Genes annotated directly (10):
- bqt3 (bouquet formation protein Bqt3): is active in, IDA (existence overlaps meiotic cell cycle phase) PMID:19948484; IDA (existence overlaps mitotic cell cycle phase) PMID:19948484 | located in, IEA
- bqt4 (integral nuclear inner membrane protein Bqt4): is active in, IDA (existence overlaps meiotic cell cycle phase) PMID:19948484; IDA (existence overlaps mitotic cell cycle phase) PMID:19948484 | located in, IEA
- doa10 (ubiquitin ligase Doa10): is active in, EXP PMID:37694715
- ima1 (inner nuclear membrane protein Ima1): is active in, EXP PMID:21880100 | located in, IEA
- lem2 (LEM domain nuclear inner membrane protein Heh1/Lem2): is active in, IDA PMID:18692466; EXP PMID:21880100; IDA PMID:27334362; IBA | located in, IEA
- les1 (nuclear bridge Ish domain protein Les1): is active in, EXP PMID:32848252 | located in, IEA
- man1 (LEM domain-containing protein Man1): is active in, EXP PMID:21880100; IDA PMID:27334362; IBA | located in, IEA
- ntu2 (membrane-tethered transcription factor): located in, EXP PMID:40015273; IEA
- sad1 (protein Sad1): is active in, IDA PMID:39833200
- sec63 (translocation subcomplex subunit Sec63): located in, IEA
